# HMX2 (H6 family homeobox 2)

Organism: Homo sapiens
Source: ChEA3 tissue library, other lower GI
Content: genes co-expressed with the factor in samples of this tissue

Co-expressed genes (300):
SLC18A3, HMX3, ACTL6B, CELF3, CPLX2, PHOX2A, SOX10, SCGN, SHISA7, HRH3, ELAVL3, ATP1A3, NGB, KIF1A, PLEKHA6, LL0XNC01-16G2.1, MAMDC4, RET, P2RX1, PHOX2B, PRPH, FGFR3, RTN1, PDYN, HNF4A,
GATA6, EEF1A2, CDX2, CGN, RP3-422G23.4, IL22RA1, MUC17, RLBP1, PITX2, TAGLN3, GRIK3, MYH14, ISX, RIMS3, FMO1, SLC39A5, CDHR5, SNRPEP2, USH1C, PTK2B, ERBB3, PLAGL2, EPHX2, RP3-407E4.3, ALDH18A1,
LGALS2, RPL31P28, STMN2, XPNPEP2, NSG2, HNF1A, LRATD1, CHAT, MLXIPL, FGFR4, VIL1, MAPK13, NOL4L, ACSS1, MTMR11, PPIAP22, PLP1, ATOH1, GAP43, TUBB2B, CHST13, MYT1, STMN4, CLDN2, AC007325.2,
LMTK1, UNC5CL, SLC7A7, MYO7B, FOXA1, DOK4, CYP2W1, NDRG1, LRTM2, ARHGEF10L, ARID3A, CACNA1E, PLEKHG6, AMACR, SPOCK3, ADGRB1, AKAP1, VSTM2B, RP1-241P17.4, ABR, NEUROD1, DDC, RBBP4P5, KCNQ2, RP1-249H1.3,
NHERF1, RP11-570P14.1, CACNG5, HEPACAM2, ST14, ITM2C, ARHGAP27, NCAM1, ST6GAL1, REG4, CHD5, CTD-2287O16.1, SLC22A23, PRODH, RP11-514P8.7, TLX2, GSTA1, TMEM164, PLXNA2, ELAVL4, AC009014.3, DGAT1, AGT, CEBPA, MYO7A,
PKLR, IGSF3, VILL, TNFRSF14, EGF, NEUROG3, NEDD4L, TMEM45B, CUBN, HEPH, DUSP16, TMEM74B, MYO18A, MAF, NHSL1, AQP12A, NYAP1, INAVA, CNNM4, NEUROD6, RIMS4, TSPO2, CHP2, FOXA3, TPSG1,
KLC4, LRP5, PIK3C2B, AMN, PTPRF, CRACD, C2orf72, TSPAN3, SEMA4G, TMT1B, FAM163A, ENC1, PRXL2B, SLC27A2, SERPINA1, LINC00266-2P, CRYGEP, TMEM179, C1orf115, SRC, RARRES1, ERBB2, ALS2CL, CPNE9, LCN10,
PIRT, NECAB2, IGSF9B, PRAG1, TFF3, KBTBD11, MUC13, ATP9A, SEMA6A, THRB, HIF3A, CAMK2N1, CENPVL3, ERHP1, SYNPO, ANO9, CACNA2D2, TJP2, NET1, AC090498.1, NEURL1, NOS1, GFRA3, NGFR, IGSF9,
HCN3, TDP2, SYT13, NEO1, GPD1, ESPN, PLCB3, CMIP, LGALS4, CYP27A1, ACVR1B, HADH, KLF5, MEP1A, DHRS11, PADI2, CORO2A, PDZD7, KCNJ9, CHRNA3, MMP15, GATA1, SUCLG2, REEP6, PAX4,
FCGRT, SIPA1L3, CAMSAP3, GOLIM4, NELL2, B3GNT3, SLC45A3, NFATC2, SLCO2B1, SFXN3, MYOM3, NOL4, MCF2L, MRPS21P1, CHRM4, FBXO2, SLIT1, EPS8L3, GATA5, KRT8P11, MISP, HS3ST5, MYO1D, MST1, RNF224,
URAD, TMPRSS2, ANPEP, RPL7P1, MAB21L1, ABCC6, SULT1C2, ITPKA, HPN, PRR15L, PARP4P1, EVPL, ATP8A1, COL20A1, SOWAHA, MYO15B, ESPL1, NR1I2, MST1L, RFLNA, MYRF, ANKS4B, INSM1, MYORG, DCX,
OSBP2, POFUT1, SMLR1, SCG2, KIFC3, SLC5A12, RP4-641G12.4, MST1P2, ESRRAP1, DUSP26, REEP1, PBLD, DPYSL3, CARD10, MICALL2, SLC19A3, CRYBA2, EFNA2, CENPVL1, RP11-141O19.1, GNA11, CERK, WNK2, CHGA, MYO1A
